Organism: Homo sapiens
Source: CellMarker 2.0
Tissue: Liver
Condition: normal

Marker genes (5):
- LUM (lumican): experiment (PMID 33662621)
- FBLN1 (fibulin 1): experiment (PMID 33662621)
- COL1A1 (collagen type I alpha 1 chain): experiment (PMID 33662621)
- SFRP4 (secreted frizzled related protein 4): experiment (PMID 33662621)
- DCN (decorin): experiment (PMID 33662621)

Cell type: Cancer-associated fibroblast, Liver
Papers: Direct Comparative Analyses of 10X Genomics Chromium and Smart-seq2. Genomics, proteomics & bioinformatics 2021 (PMID 33662621)
